Organism: Homo sapiens
Source: ChEA3 tissue library, heart
Content: genes co-expressed with the factor in samples of this tissue

Co-expressed genes (300):
PDZD8, RANBP2, ICE1, ZNF507, NUFIP2, ARFGEF1, ANKRD17, ICE2, TNKS, RNF168, OTULIN, WAPL, RAPGEF6, TMED8, PIK3R4, GDAP2, TMEM33, UBR5, ZNF451, BTBD7, INTS2, LATS1, SENP5, INVS, AKAP11,
ZNF518B, SMAD2, SETD2, HECTD1, VCPIP1, NIPBL, CAMSAP2, SETX, ZNF426, USP8, SOCS4, DICER1, TPP2, BDP1, UTP20, CEP350, SRFBP1, ZFYVE9, MKLN1, MSL2, PIK3C3, AGO3, SLX4IP, MAP3K2, PDS5B,
ZBED6, POFUT3, ZBTB24, SRBD1, APC, GPALPP1, PHF20, MIA3, RUFY3, DENND4C, NUP98, CHD6, ERCC6L2, HOOK3, ZNF623, SCAF8, UBN2, STK3, ARID4B, AASDH, ZBTB33, PRR14L, BLTP3B, GK5, CDKAL1,
MLH3, NCBP1, DNAJC16, ANGEL2, CHD2, LRP6, RBM27, SELENOI, THUMPD1, MAN1A2, SLC60A2, UBE4A, UBXN7, PRDM10, TOPORS, MYCBP2, UTRN, SMC5, DENND11, CDK13, GIGYF2, NUP153, EMSY, EXOC8, UGGT1,
MAP3K4, AGFG1, TRMT10B, PWWP2A, MAGI3, LIN7C, ZNF562, VEZT, FNBP1L, USP45, ZNF430, KRIT1, TTC17, ESCO1, DDX6, CD2AP, SPG11, NPHP3, WDR35, BRAF, ZNF737, ATAD2B, FAM135A, MTPAP, NBN,
ATF2, ARMC8, ZNF81, CACUL1, BAG5, SLC30A6, CENPC, PTPRG, ZNF480, SMAD5, USP32, SCAF11, MBD5, ASH1L, PAN3, ARID2, ZNF510, KANSL1, SOAT1, MED23, ZNF268, TLK2, BIRC6, MRTFB, EPC2,
GPATCH2, PPP4R3A, AGO1, KIF3A, TNRC6A, TRNT1, ZMYM1, RBM26, REV3L, ZBTB21, CDK5RAP2, XIAP, DNAJC13, VPS54, ZDBF2, JMJD1C, SEC24B, ZCCHC4, ZNF236, YTHDC2, SECISBP2L, RBBP5, ZNF841, STYX, ZNF644,
VIRMA, ZFP62, SKIL, OTUD4, TPR, ZNF708, CLTC, ZFR, NCOA2, ZNF35, LIN54, TLK1, ZMYM5, STAG1, FOXN2, RSF1, PTPN14, SNTB2, CRNKL1, TNRC6B, DDHD1, RNF152, GEN1, RUFY2, ATP11B,
GEMIN5, TAF2, TCEANC2, APAF1, SPATA6, WDR36, TCF12, BAZ1B, MSH3, HIPK1, ZBTB6, ZNF606, RNGTT, METTL8, BBX, TNPO1, SCYL3, LRCH1, MED13, SPAG9, ZNF792, FBXO34, EBLN2, TENT2, BRD10,
SACS, PDE12, DHX8, NR2C2, EXOC5, ZNF616, RASSF8, BRWD3, REST, ZKSCAN3, ARFGEF2, CCNT2, FAM120C, ASXL2, RBSN, GXYLT1, CNOT6L, SOS1, INPP4A, WDFY3, DDX52, ZNF207, ZNF318, PHC3, NRIP1,
ARHGAP12, SAMD8, CAPN7, PLCB1, HIVEP1, MEIOC, NSD3, MED1, PRP4K, RELCH, ZSCAN29, GON4L, BMPR1A, ZNF587, SYNRG, ZBTB34, NOL8, RBAK, ZNF619, LTN1, TASOR, TRAPPC8, PGBD2, WWC2, RFX3,
FZD4, BOD1L1, LIFR, RPGRIP1L, ZNF669, DYRK1A, TOPBP1, AEBP2, HELB, SF3B1, USP9X, ITCH, CHD8, ELF2, PALS1, TBC1D32, ZNF721, CWC22, PIK3CA, KRABD5, SLC25A53, STAM2, ZMYM4, WDR43, CEP162

Transcription factor: AHCTF1 (AT-hook containing transcription factor 1)
